Kinase: CDK13 (cyclin dependent kinase 13)
Organism: Homo sapiens
Source: KEA3, The Kinase Library library
Content: substrates predicted from peptide-array kinase motifs

Predicted substrates (720):
ABI2, ABLIM1, ABRA, ABTB2, ACSL4, ADAM17, ADD1, AFAP1, AGGF1, AHCTF1, AHDC1, AJM1, AKAP11, AKIRIN1, AKIRIN2, AKR1B1, AKR1B10, AKR1B15, AKT1S1, ALDH1A1, ALKBH5, ALPK3, AMER1, AMOT, ANAPC1,
ANK2, ANKLE2, ANKRD11, ANKRD13D, ANKRD17, ANKRD27, ANKRD34B, ANKRD54, ANO2, ANO8, APBA2, APC, APC2, ARFIP1, ARHGAP22, ARHGAP30, ARHGAP31, ARHGAP4, ARHGEF1, ARHGEF12, ARHGEF40, ARHGEF5, ARID3A, ARMC2, ASH1L,
ASMTL, ASXL2, ATAD2, ATAD2B, ATAT1, ATG2A, ATP2C1, AUTS2, AXIN1, AXIN2, B9D1, BACH2, BAG3, BAIAP2L2, BAP1, BAZ2A, BAZ2B, BBC3, BCL11A, BCL11B, BCL3, BCL7C, BCL9, BCL9L, BCLAF3,
BEND5, BEST3, BICC1, BIN2, BLTP1, BRF1, BRF2, BRME1, BRPF1, BRPF3, BRSK1, BUD13, C2CD2L, C2CD4C, CACNA1H, CAMSAP3, CARD9, CARHSP1, CARMIL1, CASC3, CASP7, CBARP, CC2D1A, CCDC120, CCDC137,
CCDC6, CCDC8, CCDC86, CCDC88C, CCDC97, CCNO, CD2AP, CDC20, CDC25B, CDC42BPB, CDC5L, CDCA5, CDHR5, CDK11A, CDK11B, CDK13, CDK5R2, CDK5RAP2, CDT1, CECR2, CELSR1, CELSR3, CENPT, CEP170B, CEP89,
CFAP97, CHAMP1, CHD7, CHMP7, CIC, CIITA, CLASP1, CLASP2, CLCC1, CLIC6, CLSPN, CNOT10, CNOT12, CNOT2, CNTROB, COL12A1, COL14A1, COL1A1, CPNE5, CRAMP1, CREBZF, CRK, CROCC, CRTC1, CRY2,
CRYBG3, CSTPP1, CT83, CTNND1, CTR9, CUL9, DBP, DCAF10, DCP1B, DDHD1, DDX20, DGKQ, DICER1, DLG1, DLG2, DLG5, DMTN, DNAJC1, DNM1, DNM3, DOCK4, DOK3, DONSON, DOP1B, DPM1,
DPYSL3, DRD4, DROSHA, DST, DTX1, DUS3L, DUT, DYNC1LI1, E2F4, EEF2K, EFHD2, EGLN1, EIF4E2, ELAC2, ELL, EMILIN1, EP400, EPPK1, EPS8L2, ERC1, ERF, ESYT3, EVC, EVPL, EYA3,
FADD, FAM117B, FAM219B, FAT4, FBF1, FBLIM1, FBRS, FBXO42, FBXO46, FBXO6, FER1L6, FGD1, FGD4, FGD6, FHIP1B, FLNA, FLNB, FLNC, FOXD2, FOXK1, FOXK2, FOXL2, FOXM1, FOXO1, FOXP1,
FSD1, GAB1, GAS2L1, GAS2L3, GFI1, GLI3, GLIS3, GON4L, GORASP1, GPATCH8, GPR162, GRK2, GRK3, GSE1, GSS, GTF2I, GTF3C2, GTSE1, HDAC5, HDLBP, HECA, HELZ, HELZ2, HEPACAM, HIC1,
HIF1A, HIPK1, HIVEP1, HIVEP3, HLX, HMBOX1, HMGA2, HNRNPK, HNRNPUL1, HOXA3, HOXA4, HOXD9, HPS3, HR, HSD17B4, HSPA12B, HTT, ICE1, IKBKE, INO80B, INPP5D, INPPL1, INSM1, IQCC, IRAK1,
IRAK2, IRF2BP1, IRS2, ISL1, ISL2, ITCH, ITPKB, ITPRID2, IWS1, JAG2, JPH1, KANK2, KANK3, KAT5, KAT6B, KATNIP, KCNAB2, KCNH2, KCTD14, KCTD2, KDM2B, KHNYN, KIAA1217, KIAA1671, KIAA1958,
KIF13B, KIF1C, KIF26A, KIF2A, KIFC3, KLHL9, KMT2A, KMT2B, KMT2C, KRABD3, LARP1B, LARP4, LBR, LIN9, LMNB1, LMNB2, LMTK1, LRATD1, LRBA, LRFN4, LRPPRC, LSM11, LSM14B, LSR, LTN1,
LURAP1, LYSMD1, MACF1, MANEAL, MAP1B, MAP2, MAP2K1, MAP2K4, MAP3K1, MAP3K11, MAP7D1, MAPKBP1, MARVELD2, MAST2, MAST3, MCC, MCF2L, MCM2, MDC1, MECP2, MED9, MEX3A, MIA3, MICAL3, MICALL2,
MIDEAS, MIEF1, MISP, MISP3, MLXIP, MMACHC, MPHOSPH9, MPLKIP, MPRIP, MSH6, MSL1, MTA1, MTCL1, MTUS2, MTX1, MVB12B, MYC, MYCN, MYO9B, MYRF, MZF1, MZT2B, NACA, NAV1, NBR1,
NCAPD3, NCF1, NCKAP5L, NCOA1, NCOA2, NCOA5, NCOR1, NCOR2, NECAB2, NEK1, NEU3, NFATC2, NFATC3, NHSL1, NINJ1, NIPBL, NKAP, NKX2-2, NKX2-4, NOPCHAP1, NOTCH3, NPAT, NPRL3, NSD1, NSUN5,
NTAQ1, NUDCD3, NUP160, OBSCN, OPHN1, OSBPL6, OTUD5, OTULINL, PABIR1, PABIR2, PAIP1, PAK4, PAK6, PARP14, PCF11, PCYT1A, PEAK1, PEAR1, PEG10, PELP1, PER1, PERM1, PFAS, PGR, PHF23,
PHF6, PHLDB1, PHLPP1, PHRF1, PI4K2A, PIEZO1, PIK3R2, PIKFYVE, PITPNM2, PKMYT1, PKN3, PKP2, PKP4, PLAA, PLCL2, PLD2, PLEKHA4, PLEKHA5, PLEKHA6, PLEKHA7, PLEKHG2, PLEKHG3, PLEKHM1, PLEKHN1, PLPP6,
PLPPR4, PML, PNPLA6, POLR3D, POM121, POMT2, PPFIA1, PPFIA3, PPP1R13L, PPP1R16A, PPP1R37, PPP1R3D, PPP1R3F, PPP1R9B, PRKAG2, PROB1, PROSER2, PROSER3, PRP4K, PRR11, PRR14, PRR18, PRR36, PRRC2A, PRRC2C,
PRX, PSD, PTBP3, PTPN23, PTPRU, RAB11FIP2, RAB3IL1, RAB42, RAB44, RAB4A, RABEPK, RAD54L2, RAD9A, RANBP2, RANBP9, RAP1GAP, RASAL2, RASAL3, RASIP1, RB1, RBBP6, RBL1, RBL2, RBM14, RBM4,
RBMX2, RBMXL1, RCC1, RECQL5, RERE, REV3L, REXO1, RFX2, RGS12, RIC8A, RIMBP2, RNF123, RNPS1, RPA1, RPAIN, RPS6KA4, RPS6KB1, RPS6KB2, RTKN, RTN3, RTTN, RUNDC1, RUNX1, RUNX2, RUNX3,
RUSC2, SAMD11, SAMD14, SAPCD2, SCAF1, SCAF11, SCARF2, SCNM1, SCNN1A, SELENON, SEMA4C, SENP3, SETD1A, SETD2, SF3B1, SGPP1, SH3PXD2B, SHANK3, SHOX2, SIK1, SIPA1L2, SIPA1L3, SIRT6, SLAIN2, SLBP,
SLC35E1, SLF2, SLX4, SMARCA4, SMG7, SMTN, SNAPIN, SNPH, SNRK, SNW1, SNX15, SNX17, SON, SORBS2, SORBS3, SOWAHB, SOWAHC, SOX15, SOX18, SP110, SP5, SPATA2L, SPEG, SPEN, SQSTM1,
SRCAP, SRCIN1, SREBF1, SREBF2, SRP72, SRRM1, SRRM2, SRRM3, SRSF1, SRSF2, SSU72, STRN, STRN4, SUPT5H, SVIL, SYDE1, SYDE2, SYNJ2, SYNPO, SYNPO2, SYNPO2L, SZT2, TACC2, TAF3, TAF4,
TANC2, TBC1D17, TBKBP1, TBX2, TBX3, TCEA3, TCF4, TELO2, TEPSIN, TET3, TFAP4, TFEB, TFIP11, TFPT, THEMIS, THRAP3, TIPIN, TJAP1, TJP3, TLK1, TLK2, TMC8, TMED8, TMEM163, TMEM176B,
TMEM39B, TMEM40, TMIGD2, TMPRSS13, TNFRSF11A, TNFRSF1A, TNK2, TNRC18, TNS2, TOMM70, TP53BP1, TPR, TPRG1L, TRAPPC2, TRAPPC2B, TRERF1, TRIM29, TRIM47, TRIOBP, TRIP10, TRMO, TRPS1, TSC22D4, TTBK1, TTBK2,
TTC38, TTN, TUBGCP6, TXNRD3, U2AF2, UBA6, UBE2O, UBE4B, UCKL1, UHRF1, ULK1, UPP1, USP2, USP20, USP24, USP39, USP6NL, UVSSA, VIRMA, VPS13B, VPS18, VPS37D, WDR47, WDR59, WDR62,
WDR74, WEE1, WIPF1, WIPI2, WIZ, WNK3, WRNIP1, WTIP, YTHDC1, ZBTB16, ZBTB20, ZBTB48, ZC3H12D, ZC3H13, ZC3H18, ZC3H4, ZC3HC1, ZDHHC18, ZDHHC5, ZDHHC8, ZEB1, ZFC3H1, ZFPL1, ZFPM1, ZFYVE28,
ZKSCAN4, ZNF148, ZNF174, ZNF263, ZNF318, ZNF358, ZNF414, ZNF444, ZNF445, ZNF48, ZNF575, ZNF592, ZNF609, ZNF672, ZNF687, ZNF704, ZNF777, ZNF837, ZSWIM8, ZXDC
